Transcription factor: PHF1 (PHD finger protein 1)
Species: Homo sapiens
Database: ChEA3 tissue library, adipose
Content: genes co-expressed with the factor in samples of this tissue

Co-expressed genes (300):
RGL2 CDK9 CENPT CRTC2 SH3GLB2 PRR14 KAT2A HSF4 APBB3 SH2B1 DNAJB2 AKAP17A FAM193B SNRNP70 CHKB TRIP10 FLOT1 CLK2 CDC37 USP21 PLD2 SDR39U1 DXO MBD6 TMUB2
GDI1 ZMIZ2 TAF1C TBC1D17 MTMR9LP SPSB3 ENGASE LCAT CDK10 DCST2 ARRDC1 TNFRSF14 TUBG2 LIMS2 EPOR INO80E GDPD3 NXF1 FBXL6 STARD3 BGLAP NPEPL1 SLC25A28 VPS28 CSNK1D
SF1 CTDSP1 MAPK3 SSBP3 PKN3 HLA-F SIGIRR SRRT AC255361.1 WASH3P CCS SYVN1 SH3GL1P3 FHIP2B MAN2C1 CDK5RAP3 NOXA1 CNPPD1 PCED1A CDK11B CHRD KIFC2 PILRB NPDC1 UCKL1
TINAGL1 ATF6B FRS3 MBD1 USF2 ARHGEF1 RAB24 LGI4 TBKBP1 ALS2CL FAM229A PYGO2 RXRB SAP25 EGFL8 CPLX1 CYGB GNAI2 SH2D3C FAM156B INPP5E PLA2G6 ZFAND2B CDK11A EGLN2
RASIP1 SHFL NEIL1 BAG6 OTUD5 ABTB1 MINK1 QTRT1 TNFSF12 HIP1R PTP4A3 WASH6P RAB11B RELA SPNS2 ARHGAP33 CCNL2 PLA2G4B GIGYF1 ZFTRAF1 TMEM259 MYO15B WASH2P MOB2 LENG8
JUP GORASP1 YPEL3 MLLT6 INTS15 ESAM METTL25B GET4 RALGDS BCAM CSNK1E HDAC7 ZNF76 RAMP2 GRK2 PKN1 GSDMD CHMP4B WASH7P DTX3 ADCY4 RASSF1 HECTD3 ARAP3 ACTR1B
BRD2 ULK3 PRKD2 CLDN5 SIRT7 ZNF692 FBXO44 GJA4 TEPSIN SSH3 TMEM74B ATF4 GIT1 RAD9A TBCD SCARF1 PPT2 HID1 MAP3K11 IRF3 WDR45 ZNF276 VEGFB MAF1 UBA7
ARAF CXXC1 HDAC10 RNF44 ATG4B MUS81 ABHD14B NUCB1 HDAC6 TRIM3 NHERF2 TNK2 ASCC2 SHC2 RHOT2 PBX2 PNPLA7 MAP3K6 DCAF15 ARL8A FLOT2 TTC31 TUBGCP6 FBXW4 TMEM109
FO538757.1 RNF167 RAPGEF3 MED15 ACD GABBR1 NRBP2 VARS2 DENND4B TUT1 STING1 CD151 C2CD4C EGFL7 IQSEC2 DDAH2 TSPYL2 LPCAT4 RING1 ZSCAN18 PNKP RNPEPL1 EML3 SART1 RFNG
DPH7 SEPTIN4 CBX7 PBXIP1 ZFYVE19 LZTR1 PARP10 ACBD4 RP11-864I4.1 GPR108 POU6F1 KANK3 TNS2 RGS11 CRACR2B SLC25A29 ARHGAP27 SPOUT1 WASHC1 FCGRT DHPS ARHGAP4 CPSF7 NSUN5P2 SLC12A7
LZTS2 CRIP2 RNF31 NAXD C6orf136 TYK2 ZNF384 SYNGR2 ADAM11 ARHGEF15 TTLL3 PRICKLE4 EXD3 IFFO1 AVPR2 MLXIPL HDAC5 MAPK11 WNT11 MYL9 ADM5 NISCH RNPS1 GPIHBP1 HCG4P11
ZNF358 TSPAN9 CAPNS1 CPSF4 SORBS3 RNF220 PEAR1 EXOC3 PGGHG ARF5 TLE5 INTS11 IGSF8 NPIPA1 PTPN18 KCTD13 SIN3B DLL1 MARCHF9 SNRPA CIMAP1B FAAH UBXN1 NAPA CCM2L
